Organism: Rattus norvegicus
Source: Alliance of Genome Resources disease annotations
Evidence codes: IEA electronic annotation

Associated genes (2):
- Irf4 (interferon regulatory factor 4): implicated via orthology, IEA based on IRF4 (Hsa)
- Rc3h1 (ring finger and CCCH-type domains 1): implicated via orthology, IEA based on Rc3h1 (Mmu)

Further genes annotated to more specific terms (14):
- Ccl20 (C-C motif chemokine ligand 20)
- Ccl26 (C-C motif chemokine ligand 26)
- Ccr6 (C-C motif chemokine receptor 6)
- Cdkn2a (cyclin-dependent kinase inhibitor 2A)
- Cdkn2b (cyclin-dependent kinase inhibitor 2B)
- Clu (clusterin)
- Havcr2 (hepatitis A virus cellular receptor 2)
- Hif1a (hypoxia inducible factor 1 subunit alpha)
- Il18 (interleukin 18)
- Il4 (interleukin 4)
- RT1-B (RT1 class II, locus B)
- RT1-Bb (RT1 class II, locus Bb)
- Sod2 (superoxide dismutase 2)
- Stat4 (signal transducer and activator of transcription 4)

Disease: peripheral T-cell lymphoma
A mature T-cell and NK-cell lymphoma includes a group of T-cell lymphomas that develop away from the thymus.
Identifier: DOID:0050749
Synonyms: peripheral T-cell lymphomas
Parent terms: is a mature T-cell and NK-cell lymphoma; is a T-cell non-Hodgkin lymphoma
Child terms with annotated genes: primary cutaneous T-cell non-Hodgkin lymphoma (14)
